# external side of cell wall

Organism: Schizosaccharomyces pombe
Source: Gene Ontology annotations
Aspect: cellular component
Evidence codes: NAS non-traceable author statement; TAS traceable author statement

The side of the cell wall that is opposite to the side that faces the cell and its contents.

Genes annotated directly (8):
- asl1 (O-glucosyl hydrolase Asl1): is active in, NAS
- pfl9 (DIPSY family glycoprotein): is active in, TAS PMID:17870620
- pfl8 (glycoprotein): is active in, TAS PMID:17870620
- pfl3 (DIPSY family glycoprotein): is active in, TAS PMID:17870620
- pfl7 (DIPSY family glycoprotein Pfl7): is active in, TAS PMID:17870620
- SPOM_SPBPJ4664.02 (glycoprotein): is active in, NAS
- pfl4 (flocculin Pfl4): is active in, TAS PMID:17870620
- pfl6 (glycoprotein): is active in, TAS PMID:17870620

Further genes annotated to more specific terms (2):
- map4 (agglutination protein Map4)
- SPOM_SPCC306.11 (uncharacterized protein)

Identifier: GO:0010339
Parent terms: is a cellular anatomical structure; part of cell wall; part of cell surface
Child terms with annotated genes: external side of fungal-type cell wall (2)
